Organism: Homo sapiens
Source: Probes & Drugs

Targets (7):
- CXCR3 (C-X-C motif chemokine receptor 3): cellular pActivity 6.1
- CYP1A2 (cytochrome P450 family 1 subfamily A member 2): biochemical pActivity 4.4
- CYP2C19 (cytochrome P450 family 2 subfamily C member 19): biochemical pActivity 5.3
- CYP2D6 (cytochrome P450 family 2 subfamily D member 6 (gene/pseudogene)): biochemical pActivity 7.4
- CYP3A4 (cytochrome P450 family 3 subfamily A member 4): biochemical pActivity 4.8
- LEF: biochemical pActivity 4.9
- TP53 (tumor protein p53): biochemical pActivity 4.6

Compound: IPAG
